Organism: Candida parapsilosis CDC317
Source: Gene Ontology annotations
Aspect: molecular function
Evidence codes: IEA electronic annotation

Genes annotated directly (1):
- CPAR2_206070 (uncharacterized protein): contributes to, IEA

Genes annotated directly: enables, IEA (6):
- CPAR2_106730 (uncharacterized protein)
- CPAR2_209050 (microtubule-binding protein)
- CPAR2_803220 (uncharacterized protein)
- KIP1 (Kip1p)
- KIP2 (Kip2p)
- KIP3 (tubulin-dependent ATPase)

Further genes annotated to more specific terms (1):
- CPAR2_201100 (uncharacterized protein)

GO term: microtubule binding
Binding to a microtubule, a filament composed of tubulin monomers.
Identifier: GO:0008017
Parent terms: is a tubulin binding
Child terms with annotated genes: microtubule plus-end binding (1)
